Gene set: TG(18:3(6Z,9Z,12Z)/16:1(9Z)/18:3(9Z,12Z,15Z))
Species: Homo sapiens
Database: Harmonizome dataset HMDB Metabolites of Enzymes
Link: http://www.hmdb.ca/metabolites/HMDB52964
Set type: metabolite
Association: protein-metabolite associations by manual literature curation
Measurement: association by literature curation

Genes (34):
APOA1, APOA4, APOA5, APOB, APOC3, APOE, CD36, CEL, CES1, CETP, CPT1A, CPT1B, CPT2, DGAT1, DGAT2, LIPA, LIPC, LIPE, LIPF, LIPG, LPL, MGLL, MOGAT1, MOGAT2, MOGAT3,
MTTP, P4HB, PLB1, PNLIP, PNLIPRP1, PNLIPRP2, PNPLA3, PNPLA4, SLC27A1
